cfa-miR-1199-3p
Canis lupus familiaris, miRDB v6.0

Method: targets predicted by MirTarget, scored from 50 to 100; a score above 80 is most likely real

Predicted targets, score 80 to 90 (1):
- TRIB3 (tribbles pseudokinase 3)
